Disease: X-linked agammaglobulinemia
Species: Rattus norvegicus
Database: Alliance of Genome Resources disease annotations
Description: An agammaglobulinemia that is that has material basis in a mutation in the Bruton's tyrosine kinase (BTK) gene on the X chromosome resulting in X-linked agammaglobulinemia type 1, which is an immunodeficiency characterized by the failure to produce mature B lymphocytes, and associated with a failure of Ig heavy chain rearrangement.
Identifier: DOID:14179
Synonyms: agammaglobulinemia, Bruton tyrosine kinase; agammaglobulinemia, BTK; AGAMMAGLOBULINEMIA, X-LINKED, TYPE 1; Agammaglobulinemia, X-Linked, Type I; AGMX1; Bruton's agammaglobulinaemia
Parent terms: is a X-linked recessive disease; is a agammaglobulinemia
Child terms with annotated genes: immunodeficiency 61 (1)
Evidence codes: IEA electronic annotation

Associated genes (2):
- Btk (Bruton tyrosine kinase): implicated via orthology, IEA based on BTK (Hsa); IEA based on BTK (Hsa), Btk (Mmu)
- Pik3r1 (phosphoinositide-3-kinase regulatory subunit 1): implicated via orthology, IEA based on Pik3r1 (Mmu)

Further genes annotated to more specific terms (1):
- Sh3kbp1 (SH3 domain-containing kinase-binding protein 1)
